# syndromic microphthalmia 14

Organism: Rattus norvegicus
Source: Rat Genome Database disease ontology annotations
Evidence codes: ISO sequence orthology

A syndromic microphthalmia characterized by microphthalmia with coloboma or clinical anophthalmia, with or without rhizomelic skeletal dysplasia that has material basis in heterozygous or homozygous mutation in the MAB21L2 gene on chromosome 4q31.3.

Genes annotated directly (1):
- Mab21l2 (mab-21 like 2): ISO from OMIM

Identifier: DOID:0111802
Synonyms: colobomatous microphthalmia-rhizomelic dysplasia syndrome; MAB21L2-RELATED CONDITION; MCOPS14; MCSKS; MICROPHTHALMIA/COLOBOMA AND SKELETAL DYSPLASIA SYNDROME; microphthalmia and/or coloboma with or without rhizomelic skeletal dysplasia
Parent terms: is a autosomal genetic disease; is a syndromic microphthalmia; is a coloboma
